Gene set: Increased Cornea Thickness (MP:0011962)
Species: Mus musculus
Database: Enrichr library KOMP2 Mouse Phenotypes 2022
Set type: genes associated with a phenotype
Resource: https://www.mousephenotype.org/

Genes (54):
Adgrf4 Adgrg7 App Ascc1 Bace2 Bnc2 Bscl2 Ccdc180 Cenpt Cldnd2 Clic5 Dbn1 Ddx21 Fam131a Gipr Hrh4 Hyal4 Ift54 Il12rb1 Iqcb1 Kank1 Kifc3 Klf12 Lep Lrrfip1
Mapkap1 Mcur1 Morn1 Mthfd2 Myrf Necap1 Otor Otub1 Papss2 Pde4dip Pigq Pmpcb Pnldc1 Podn Ppfia4 Ppp2cb Rab19 Rd3 Sec14l5 Shmt2 Slc30a7 Slc35d1 Smarcb1 Spn Sptlc1
Tatdn2 Tiam1 Tmem50b Ube3b
